# bilateral parasagittal parieto-occipital polymicrogyria

Organism: Mus musculus
Source: Alliance of Genome Resources disease annotations
Evidence codes: IEA electronic annotation

A polymicrogyria that is characterized by bilateral malformation of cortical development, centered around the parasagittal and mesial aspects of the parietooccipital cortex and that has material basis in homozygous mutation in the FIG4 gene on chromosome 6q21.

Associated genes (1):
- Fig4 (FIG4 phosphoinositide 5-phosphatase): implicated via orthology, IEA based on FIG4 (Hsa), FIG4 (Sce)

Identifier: DOID:0080923
Synonyms: BTOP; Polymicrogyria, Bilateral Occipital; POLYMICROGYRIA, BILATERAL TEMPOROOCCIPITAL
Parent terms: is a autosomal recessive disease; is a polymicrogyria
